Organism: Homo sapiens
Source: Enrichr library DisGeNET
Set type: genes associated with a disease
Resource: https://www.disgenet.org

Genes (96):
ABCB1, ABCC1, ADM, ALAD, ALK, AMOT, BCL2, BCL2A1, CASP3, CCL2, CCND1, CDK4, CDKN2A, CPAT1, CTSB, CYP2C19, CYP2C9, DAPK1, DLL1, DNMT1, DTX2, EFEMP1, EGFR, EML4, ESR1,
ESRG, FJX1, FOXM1, GDF15, H2AX, HES5, HGF, HMMR, HRAS, IDH1, IGF2, IGFBP7, IL2, IQGAP1, IQGAP2, ITGB2, KDR, KLK6, LEP, LEPR, MAPK8, MAPK9, MDK, MDM4, MELK,
MGMT, MIR21, MIR494, MMP2, MMP9, MOS, MPG, MSH3, MYB, MYC, NDUFAB1, NFKB1, NOTCH1, NPY, NRARP, OAS1, PCNA, PDGFRA, PLAUR, PON1, PRL, PROM1, PTCH1, PTEN, RELA,
RPS6KB1, S100B, SIRT1, SMO, SOD2, SOX2, SPP1, SRL, ST3GAL3, ST6GAL1, STAR, TBC1D9, TERC, TFPI2, TGFB1, TGFBR2, TGM2, TP53, TYR, VEGFA, YAP1

Gene set: Neoplasms, Intracranial
